# GABPA_MCF-7_hg19_1 (part 2 of 3)

Organism: Homo sapiens
Source: Harmonizome dataset ENCODE Transcription Factor Binding Site Profiles
Set type: transcription factor binding site profile
Association: gene-transcription factor binding site profile associations by binding of transcription factor near transcription start site of gene in cell line
Measurement: transcription factor DNA-binding by ChIP-seq

Genes, continued:
HNRNPUL2-BSCL2, HOMER1, HOMER3, HOOK2, HOOK3, HOXA11, HOXA11-AS, HOXA4, HOXC10, HOXC11, HOXC4, HOXC5, HOXC6, HPCAL1, HPD, HPF1, HPS4, HPS5, HPS6, HPSE, HRAS, HROB, HS1BP3, HS3ST3A1, HSBP1,
HSBP1L1, HSCB, HSD11B1L, HSD17B10, HSD17B11, HSD17B4, HSF1, HSP90AB1, HSP90B1, HSPA13, HSPA14, HSPA1L, HSPA2, HSPA4, HSPA5, HSPA8, HSPA9, HSPB6, HSPBAP1, HSPBP1, HSPD1, HSPE1, HSPE1-MOB4, HSPH1, HTATSF1,
HTRA2, HUS1, HYCC2, HYOU1, HYPK, IARS1, IARS2, IBA57, ICA1, ICAM1, ICE1, ICE2, ICMT, IDE, IDH3A, IDH3B, IDH3G, IDI1, IDNK, IDUA, IER2, IER3, IER5, IER5L, IFI27L1,
IFI27L2, IFITM2, IFNGR1, IFT140, IFT20, IFT22, IFT27, IFT43, IFT46, IFT52, IFT56, IFT57, IFT70A, IFT70B, IFT74, IFT80, IFT81, IFT88, IFTAP, IGBP1, IGF2BP2, IGFBP6, IGFLR1, IGHMBP2, IGSF3,
IGSF9, IGSF9B, IK, IKBIP, IKBKB, IKBKG, IKZF5, IL11RA, IL17D, IL17RA, IL17RB, IL17RC, IL6ST, ILDR1, ILF2, ILF3, ILK, ILRUN, IMMP2L, IMMT, IMP3, IMP4, IMPA1, IMPACT, INCENP,
ING1, ING2, ING3, ING4, ING5, INHA, INIP, INKA2, INO80, INO80B, INO80B-WBP1, INO80C, INO80D, INO80E, INPP5F, INPP5K, INPPL1, INSIG2, INTS1, INTS11, INTS12, INTS14, INTS15, INTS3, INTS4,
INTS5, INTS6L, INTS7, INTS9, INVS, IP6K1, IPO13, IPO4, IPO7, IPO8, IPPK, IQCB1, IQCH, IQCK, IQGAP1, IQGAP3, IQUB, IRAK1, IREB2, IRF2, IRF2BP1, IRF2BPL, IRF3, IRF5, IRF7,
IRGQ, IRS1, IRX2, IRX2-DT, IRX3, ISCA1, ISCA2, ISCU, ISG20, ISG20L2, IST1, ISY1, ISY1-RAB43, ITCH, ITFG1, ITFG2, ITGA2, ITGAV, ITGB1, ITGB1BP1, ITGB3BP, ITM2B, ITPA, ITPKB, ITPKC,
ITPRID2, ITSN1, IVNS1ABP, IWS1, JADE1, JADE2, JADE3, JAGN1, JAK2, JHY, JKAMP, JMJD1C, JMJD4, JMJD6, JMJD8, JOSD1, JOSD2, JPH3, JPT1, JPT2, JPX, JRK, JRKL, JUN, JUNB,
JUP, KAAG1, KANK2, KANSL3, KARS1, KAT2B, KAT5, KAT6A, KAT6B, KAT7, KAT8, KATNA1, KATNB1, KATNIP, KAZALD1, KBTBD2, KBTBD4, KBTBD6, KBTBD7, KBTBD8, KCMF1, KCNG3, KCNH8, KCNK6, KCNS3,
KCNV1, KCTD10, KCTD11, KCTD15, KCTD16, KCTD18, KCTD2, KCTD20, KCTD5, KCTD9, KDF1, KDM1A, KDM4B, KDM4D, KDM5A, KDM5B, KDM5C, KDM6A, KDM7A, KDSR, KEAP1, KGD4, KHDC1, KHDC4, KHDRBS1,
KHNYN, KHSRP, KIAA0319L, KIAA0586, KIAA0753, KIAA0825, KIAA1191, KIAA1586, KIAA1958, KIF11, KIF14, KIF18A, KIF18B, KIF20A, KIF20B, KIF22, KIF23, KIF24, KIF26A, KIF27, KIF2A, KIF2C, KIF3B, KIF4A, KIF5B,
KIF5C, KIF9, KIN, KITLG, KLC1, KLC2, KLF10, KLF13, KLF2, KLHDC10, KLHDC2, KLHDC3, KLHDC4, KLHDC9, KLHL12, KLHL15, KLHL17, KLHL18, KLHL20, KLHL24, KLHL27, KLHL28, KLHL32, KLHL42, KLHL9,
KLLN, KMT2A, KMT2D, KMT5A, KMT5C, KNL1, KNOP1, KNSTRN, KNTC1, KPNA1, KPNA4, KPNB1, KRABD4, KRABD5, KRCC1, KRI1, KRIT1, KRR1, KRT10-AS1, KRT18, KRT8, KRTCAP2, KRTCAP3, KSR2, KTI12,
KTN1, KTN1-AS1, KXD1, KYAT1, KYAT3, L2HGDH, L3HYPDH, LACC1, LACTB2, LAD1, LAMA3, LAMA5, LAMB1, LAMB2, LAMP1, LAMTOR1, LAMTOR2, LAMTOR3, LAMTOR4, LAMTOR5, LANCL1, LANCL2, LAP3, LAPTM4A, LAPTM4B,
LARP4, LARP7, LARS1, LARS2, LAS1L, LATS1, LBX2, LCMT1, LCMT2, LCORL, LDAF1, LDAH, LDHA, LDLR, LEKR1, LEMD2, LEMD3, LENG1, LENG8, LENG9, LEPR, LEPROT, LEPROTL1, LETM1, LETM2,
LETMD1, LHX2, LIG1, LIG4, LIMK2, LIN37, LIN54, LIN7C, LIN9, LINC00029, LINC00115, LINC00235, LINC00265, LINC00273, LINC00324, LINC00339, LINC00467, LINC00469, LINC00526, LINC00612, LINC00652, LINC01011, LINC01465, LINC01547, LINC01621,
LINC02870, LINC02897, LINS1, LIPH, LIPT1, LLGL1, LLGL2, LLPH, LMAN2, LMBRD2, LMF2, LMNB1, LMNB2, LMTK2, LMTK3, LMX1B, LNP1, LNPEP, LNX1, LNX2, LOC100128398, LOC100129361, LOC100129518, LOC100129917, LOC100130950,
LOC100130987, LOC100131564, LOC100131691, LOC100132111, LOC100132356, LOC100133091, LOC100133315, LOC100134368, LOC100268168, LOC100270746, LOC100270804, LOC100272217, LOC100287015, LOC100287042, LOC100287944, LOC100288181, LOC100288748, LOC100288842, LOC100288846, LOC100289230, LOC100289361, LOC100289495, LOC100289511, LOC100289561, LOC100294362,
LOC100379224, LOC100499484, LOC100505549, LOC100505715, LOC100506083, LOC100506207, LOC100506469, LOC100506804, LOC100506844, LOC100507053, LOC100507217, LOC100507250, LOC100507373, LOC100507462, LOC100507501, LOC100507557, LOC100507564, LOC100507634, LOC100630923, LOC143666, LOC145783, LOC148413, LOC153684, LOC283922, LOC344967,
LOC374443, LOC389247, LOC391322, LOC401052, LOC440600, LOC440700, LOC441666, LOC554206, LOC642236, LOC642852, LOC643770, LOC644656, LOC644961, LOC645513, LOC646626, LOC646903, LOC647323, LOC648691, LOC652276, LOC728323, LOC728613, LOC728730, LOC728739, LOC728743, LOC728819,
LOC729609, LOC730102, LOC81691, LOH12CR2, LONP1, LONP2, LPAR2, LPCAT1, LPCAT3, LPP, LPP-AS2, LPXN, LRATD2, LRBA, LRCH1, LRCH3, LRCH4, LRFN4, LRIF1, LRP10, LRRC1, LRRC24, LRRC28, LRRC41, LRRC45,
LRRC46, LRRC47, LRRC49, LRRC56, LRRC58, LRRC59, LRRC61, LRRC8A, LRRC8B, LRRCC1, LRRFIP2, LRSAM1, LRTOMT, LRWD1, LSG1, LSM1, LSM10, LSM14B, LSM3, LSM4, LSM5, LSR, LTA4H, LTAP1, LTBR,
LTN1, LTO1, LTV1, LUC7L, LUC7L2, LUC7L3, LUZP6, LXN, LYAR, LYPLA2, LYRM1, LYRM2, LYRM7, LYSET, LYSMD1, LYSMD4, LZIC, LZTFL1, LZTR1, LZTS2, M6PR, MACC1, MACROD1, MACROH2A1, MACROH2A2,
MAD2L1, MAD2L1BP, MADD, MAEA, MAF1, MAFA, MAFG, MAFG-AS1, MAGED1, MAGED2, MAGEF1, MAGEH1, MAGOH, MAIP1, MAK16, MAL2, MALAT1, MALSU1, MAML1, MAN1A2, MAN1C1, MAN2C1, MANBAL, MANF, MANSC1,
MAP10, MAP1LC3C, MAP2K1, MAP2K5, MAP2K6, MAP3K1, MAP3K11, MAP3K12, MAP3K13, MAP3K3, MAP3K5, MAP3K7, MAP3K9, MAP4K1, MAP4K2, MAP4K3, MAP4K5, MAP6D1, MAP7, MAP9, MAPDA, MAPK1, MAPK1IP1L, MAPK6, MAPK7,
MAPK8IP3, MAPKAP1, MAPKAPK2, MARCHF5, MARCHF6, MARF1, MARK3, MARS1, MARS2, MARVELD2, MARVELD3, MASTL, MATCAP2, MAU2, MAX, MAZ, MB21D2, MBD1, MBD2, MBD5, MBNL1, MBTD1, MBTPS1, MBTPS2, MC1R,
MCAT, MCCC1, MCEE, MCF2L, MCF2L-AS1, MCF2L2, MCIDAS, MCL1, MCM10, MCM3, MCM3AP, MCM4, MCM5, MCM6, MCM7, MCM8, MCMBP, MCOLN3, MCPH1, MCRIP1, MCRS1, MCTP1, MCTS1, MCTS2, MCU,
MCUR1, MDC1, MDH1, MDH2, MDM2, MDM4, MDN1, MDP1, ME2, MEA1, MECOM, MED1, MED10, MED11, MED14, MED15, MED17, MED18, MED19, MED20, MED22, MED23, MED26, MED29, MED30,
MED31, MED4, MED6, MED7, MED8, MEF2A, MEF2D, MEGF8, MEGF9, MEIG1, MEIS1, MEIS2, MELK, MEMO1, MEN1, MEPCE, MERTK, MESD, METAP2, METTL13, METTL14, METTL15, METTL17, METTL18, METTL21A,
METTL23, METTL25, METTL25B, METTL26, METTL2A, METTL2B, METTL3, METTL5, METTL6, METTL8, METTL9, MEX3A, MEX3C, MFAP1, MFAP3, MFAP3L, MFN1, MFN2, MFSD1, MFSD11, MFSD12, MFSD8, MGA, MGAT1, MGAT2,
MGAT4B, MGC72080, MGME1, MGP, MGST2, MIA2, MIB2, MICAL1, MICALL2, MICOS10, MICOS10-NBL1, MICOS13, MICU2, MIDEAS, MIDN, MIEF1, MIER1, MIF4GD, MIGA1, MIGA2, MIIP, MIMS1, MINDY1, MINDY2, MINDY3,
MINDY4, MINPP1, MIOS, MIR1181, MIR1281, MIR132, MIR141, MIR1539, MIR191, MIR1915, MIR200C, MIR203A, MIR203B, MIR212, MIR22HG, MIR23A, MIR23AHG, MIR24-2, MIR27A, MIR2861, MIR3124, MIR3143, MIR3153, MIR3175, MIR3193,
MIR3197, MIR3199-1, MIR3199-2, MIR320A, MIR3610, MIR3613, MIR3648-1, MIR3651, MIR3652, MIR3655, MIR3656, MIR365A, MIR3678, MIR3687-1, MIR378D2, MIR3912, MIR3913-1, MIR3913-2, MIR3928, MIR3960, MIR425, MIR4258, MIR4426, MIR4429, MIR4434,
MIR4449, MIR4453, MIR4453HG, MIR4469, MIR4479, MIR4482, MIR4492, MIR4505, MIR4515, MIR4519, MIR4520-1, MIR4520-2, MIR4521, MIR4530, MIR4536-1, MIR4638, MIR4651, MIR4664, MIR4669, MIR4674, MIR4678, MIR4683, MIR4707, MIR4716, MIR4727,
MIR4733, MIR4734, MIR4738, MIR4754, MIR4761, MIR4781, MIR484, MIR611, MIR636, MIR638, MIR658, MIR659, MIR663A, MIR663B, MIR718, MIR933, MIR935, MIRLET7I, MIS12, MIS18BP1, MITD1, MKKS, MKRN1, MKRN2, MKRN3,
MKS1, MLEC, MLF2, MLH1, MLLT1, MLLT11, MLLT6, MLPH, MLX, MLYCD, MMAA, MMACHC, MMADHC, MMGT1, MMP15, MMS22L, MMUT, MNAT1, MNT, MNX1, MOAP1, MOB1A, MOB1B, MOB4, MOCS3,
MOGS, MON1A, MON1B, MON2, MORC2, MORC3, MORF4L1, MORF4L2, MORN1, MORN2, MOSMO, MOSPD1, MOSPD2, MOSPD3, MPC1, MPC2, MPDU1, MPG, MPHOSPH10, MPHOSPH6, MPHOSPH8, MPLKIP, MPPE1, MPRIP, MPV17,
MPV17L2, MPZL3, MRAS, MRFAP1L1, MRM1, MRM2, MRNIP, MROH8, MRPL1, MRPL10, MRPL12, MRPL13, MRPL16, MRPL17, MRPL18, MRPL20, MRPL21, MRPL22, MRPL23, MRPL24, MRPL27, MRPL28, MRPL3, MRPL30, MRPL33,
MRPL34, MRPL35, MRPL38, MRPL39, MRPL4, MRPL40, MRPL41, MRPL43, MRPL44, MRPL46, MRPL47, MRPL48, MRPL49, MRPL50, MRPL51, MRPL52, MRPL53, MRPL54, MRPL58, MRPL9, MRPS10, MRPS11, MRPS12, MRPS15, MRPS16,
MRPS18A, MRPS18C, MRPS2, MRPS21, MRPS22, MRPS23, MRPS25, MRPS26, MRPS27, MRPS30, MRPS31, MRPS33, MRPS34, MRPS35, MRPS7, MRRF, MRTFA, MRTO4, MSANTD2, MSANTD4, MSH2, MSH3, MSH6, MSL3, MSRA,
MSRB1, MST1, MST1P2, MTA2, MTAP, MTBP, MTCH1, MTERF1, MTERF4, MTF1, MTF2, MTFP1, MTFR1, MTFR1L, MTFR2, MTG1, MTG2, MTHFD1, MTHFD2L, MTHFR, MTHFS, MTIF2, MTIF3, MTM1, MTMR1,
MTMR12, MTMR14, MTMR2, MTMR4, MTMR6, MTMR9, MTNAP1, MTOR, MTPN, MTR, MTRES1, MTRF1, MTRF1L, MTRFR, MTRR, MTTP, MTX1, MTX2, MTX3, MUL1, MUM1, MUS81, MUTYH, MVB12A, MXD1,
MXD3, MYBBP1A, MYBL1, MYC, MYCBP, MYD88, MYG1, MYH10, MYH9, MYL12A, MYL12B, MYL6B, MYLIP, MYNN, MYO15B, MYO19, MYO1C, MYO5C, MYO9B, MYORG, MZB1, MZF1, MZT1, MZT2B, N4BP1,
N4BP2, N4BP2L2, N4BP3, NAA10, NAA15, NAA20, NAA35, NAA38, NAA50, NAA60, NAAA, NAB2, NABP2, NACA, NACC1, NADSYN1, NAGK, NAGLU, NAIF1, NAMPT, NANP, NANS, NAP1L6P, NAPA, NAPEPLD,
NAPG, NARF, NARS1, NASP, NAT14, NAT9, NAXD, NAXE, NBEAL1, NBL1, NBN, NBPF15, NBR1, NBR2, NCAPD2, NCAPD3, NCAPG, NCAPG2, NCAPH2, NCBP1, NCBP2, NCBP3, NCCRP1, NCDN, NCEH1,
NCK1, NCKAP5L, NCLN, NCOA2, NCOR1, NCR3LG1, NCSTN, NDC1, NDE1, NDFIP2, NDOR1, NDRG1, NDST2, NDUFA1, NDUFA10, NDUFA12, NDUFA13, NDUFA2, NDUFAB1, NDUFAF1, NDUFAF3, NDUFAF4, NDUFAF7, NDUFAF8, NDUFB10,
NDUFB2, NDUFB3, NDUFB5, NDUFB6, NDUFB7, NDUFB9, NDUFC1, NDUFC2, NDUFC2-KCTD14, NDUFS1, NDUFS3, NDUFS4, NDUFS5, NDUFS7, NDUFS8, NDUFV1, NDUFV2, NEAT1, NECAP1, NECAP2, NECTIN1, NECTIN2, NEDD1, NEDD8, NEDD8-MDP1,
NEK11, NEK2, NEK4, NEK7, NEK8, NEK9, NELFA, NELFB, NELFCD, NEMF, NEMP1, NEMP2, NEU1, NEU3, NF1, NF2, NFATC2IP, NFATC3, NFATC4, NFE2L1, NFE2L2, NFKB1, NFKB2, NFKBIA, NFKBIB,
NFKBID, NFKBIL1, NFS1, NFX1, NFXL1, NFYA, NGDN, NGRN, NHLRC2, NHLRC3, NHP2, NHSL1-AS1, NICN1, NICOL1, NIF3L1, NIFK, NIP7, NIPA2, NIPAL2, NIPAL3, NIPBL, NIPSNAP1, NIPSNAP3A, NIT1, NKAP,
NKAPD1, NKAPP1, NKIRAS1, NKIRAS2, NKX2-2, NKX2-8, NLE1, NLK, NMB, NMD3, NME1, NME1-NME2, NME2, NME3, NME6, NME7, NMI, NMNAT1, NMRAL1, NMT1, NOA1, NOAZFP, NOC2L, NOC3L, NOC4L,
NOD1, NOL10, NOL11, NOL12, NOL4L, NOL6, NOL7, NOL8, NOLC1, NOM1, NONO, NOP10, NOP14, NOP14-AS1, NOP16, NOP2, NOP53, NOP58, NOP9, NOSIP, NOTCH1, NOXA1, NPAT, NPC1, NPC2,
NPDC1, NPHP3, NPHP3-ACAD11, NPHP3-AS1, NPL, NPLOC4, NPM1, NPM3, NPNT, NPRL2, NR1H2, NR1H3, NR2C1, NR2C2, NR2F6, NR4A2, NR6A1, NRAS, NRBP1, NRDC, NRDE2, NRM, NRSN2, NSA2, NSD2,
NSD3, NSFL1C, NSL1, NSMCE1, NSMCE2, NSMCE4A, NSUN2, NSUN3, NSUN4, NSUN5, NSUN6, NT5C, NT5C3A, NT5DC2, NTAN1, NTAQ1, NTHL1, NTMT1, NTPCR, NUB1, NUBP1, NUBP2, NUCB1, NUCB2, NUCLEOLIN,
NUDC, NUDCD1, NUDCD3, NUDT1, NUDT12, NUDT13, NUDT15, NUDT19, NUDT2, NUDT21, NUDT22, NUDT5, NUDT6, NUDT8, NUDT9, NUF2, NUFIP1, NUFIP2, NUMA1, NUMB, NUP107, NUP153, NUP155, NUP160, NUP188,
NUP214, NUP35, NUP37, NUP42, NUP43, NUP50, NUP54, NUP58, NUP88, NUP98, NUS1, NUTF2, NVL, NXT1, NXT2, OARD1, OAS3, OAZ3, OBI1, OBSL1, OCIAD1, OCIAD2, OCLN, ODAD3, ODAD4,
ODF2, ODR4, OFD1, OGDH, OGFOD1, OGFOD2, OGG1, OGT, OLA1, OLFM1, OMA1, OPA1, OPA3, OPHN1, OPRL1, ORAI3, ORC1, ORC2, ORC3, ORC4, ORC5, ORMDL1, ORMDL2, ORMDL3, OS9,
OSBP, OSBPL10, OSBPL11, OSBPL2, OSBPL7, OSBPL8, OSER1, OSGEPL1, OSGIN2, OSMR, OST4, OSTC, OSTM1, OTUB1, OTUD4, OTUD5, OTUD6B, OTUD7B, OTULIN, OVCA2, OVOL2, OXA1L, OXLD1, OXNAD1, OXSR1,
P2RY1, P2RY2, P3H4, P4HB, PA2G4, PA2G4P4, PAAF1, PABPC1, PABPC1L, PABPN1, PACRG, PACSIN2, PAF1, PAFAH1B2, PAFAH2, PAGR1, PAIP2, PAK1IP1, PAK2, PALB2, PALS1, PAN2, PAN3, PAN3-AS1, PANK2,
PANK3, PANX1, PAOX, PAPOLA, PAPSS1, PAQR4, PAQR8, PARD6A, PARK7, PARL, PARN, PARP11, PARP16, PARP2, PARP3, PARP4, PARP9, PARPBP, PARS2, PASK, PATJ, PATZ1, PAX9, PAXBP1-AS1, PAXIP1,
PAXX, PBK, PBRM1, PBX2, PBX3, PC, PCBD2, PCBP1, PCBP1-AS1, PCBP2, PCCA, PCDH12, PCDHAC2, PCDHB3, PCDHB9, PCDHGB1, PCED1A, PCF11, PCGF1, PCGF2, PCID2, PCIF1, PCK2, PCLO, PCM1,
PCNP, PCNT, PCNX3, PCNX4, PCOLCE, PCSK7, PCTP, PCYOX1L, PCYT1A, PDAP1, PDCD10, PDCD11, PDCD2, PDCD4, PDCD6, PDCD6IP, PDCD7, PDCL, PDCL3, PDE12, PDE5A, PDE6D, PDF, PDIA4, PDIA6,
PDLIM5, PDP1, PDP2, PDPK1, PDS5A, PDS5B, PDSS1, PDSS2, PDZD11, PDZK1, PEAK1, PEF1, PELI1, PEMT, PER2, PES1, PET100, PET117, PEX1, PEX11A, PEX12, PEX13, PEX16, PEX2, PEX26,
PEX3, PEX39, PEX5, PEX6, PEX7, PFDN2, PFDN5, PFKFB3, PFKM, PFKP, PFN1, PFN2, PFN4, PGAM5, PGAP2, PGAP3, PGAP6, PGBD1, PGBD2, PGBD4, PGD, PGGT1B, PGK1, PGM2, PGM3,
PGP, PGPEP1, PGS1, PHAX, PHB2, PHC1, PHF1, PHF10, PHF11, PHF12, PHF13, PHF14, PHF19, PHF20L1, PHF23, PHF5A, PHF6, PHF7, PHKA2, PHKB, PHLDA1, PHLDB3, PHOSPHO2, PHOSPHO2-KLHL23, PHPT1,
PHRF1, PHTF1, PHTF2, PHYKPL, PI4KA, PIAS4, PIBF1, PICALM, PICK1, PIDD1, PIERCE1, PIGA, PIGB, PIGC, PIGF, PIGG, PIGH, PIGL, PIGM, PIGO, PIGQ, PIGS, PIGT, PIGU, PIGV,
PIGW, PIGY, PIGZ, PIH1D1, PIH1D2, PIK3C3, PIK3CA, PIK3R1, PIK3R2, PIK3R4, PIKFYVE, PILRB, PIM3, PIMREG, PIN4, PINX1, PIP4K2B, PIP4K2C, PISD, PITHD1, PITPNB, PITPNC1, PITRM1, PJA1, PJA2,
PJVK, PKD2, PKIB, PKM, PKN2, PKNOX1, PKP2, PLA2G15, PLAA, PLCG1, PLCL1, PLD1, PLD3, PLEKHA1, PLEKHA3, PLEKHA7, PLEKHA8, PLEKHA8P1, PLEKHB2, PLEKHD1, PLEKHG2, PLEKHG3, PLEKHH1, PLEKHJ1, PLEKHM1P1,
PLEKHM3, PLEKHN1, PLEKHO2, PLGRKT, PLK4, PLOD3, PLPBP, PLPP6, PLRG1, PLSCR1, PLSCR3, PLXNB1, PLXNB2, PMEL, PMF1, PMF1-BGLAP, PML, PMM1, PMM2, PMPCA, PMPCB, PMS1, PMS2, PMS2P1, PMS2P3,
PMS2P4, PMVK, PNISR, PNKD, PNKP, PNN, PNP, PNPLA2, PNPLA4, PNPLA6, PNPLA7, PNPO, PNPT1, PNRC2, POC1A, POC1B, POC1B-GALNT4, POC5, PODNL1, POFUT2, POFUT3, POFUT4, POGK, POGLUT1, POGLUT2,
POGZ, POLA1, POLD3, POLD4, POLDIP2, POLDIP3, POLE, POLE3, POLG, POLG2, POLH, POLI, POLK, POLL, POLM, POLQ, POLR1A, POLR1B, POLR1C, POLR1D, POLR1E, POLR1G, POLR1H, POLR2A, POLR2B,
POLR2C, POLR2D, POLR2F, POLR2G, POLR2H, POLR2I, POLR2J, POLR2J3, POLR2J4, POLR2K, POLR2M, POLR3A, POLR3B, POLR3C, POLR3D, POLR3E, POLR3F, POLR3GL, POLRMT, POM121, POM121C, POMGNT1, POMP, POMT2, POP1,
POP4, POP5, POP7, POPDC3, POR, POT1, POU2F1, PPAN, PPAN-P2RY11, PPARD, PPCS, PPDPF, PPFIA3, PPFIBP1, PPHLN1, PPIA, PPIB, PPIC, PPID, PPIE, PPIG, PPIH, PPIL1, PPIL2, PPIL3,
PPIL4, PPM1B, PPM1G, PPM1K, PPME1, PPP1CA, PPP1CB, PPP1R12B, PPP1R12C, PPP1R13L, PPP1R14B, PPP1R15B, PPP1R21, PPP1R26, PPP1R27, PPP1R35, PPP1R37, PPP1R3D, PPP1R7, PPP1R9B, PPP2CB, PPP2R1A, PPP2R3C, PPP2R5A, PPP2R5B,
PPP2R5E, PPP3CB, PPP3R1, PPP4C, PPP4R3A, PPP4R3B, PPP6C, PPP6R1, PPP6R3, PPRC1, PPWD1, PQBP1, PRADC1, PRAF2, PRAME, PRC1, PRCC, PRCP, PRDM15, PRDM2, PRDM4, PRDM5, PRDX3, PRDX5, PREB,
PRELID1, PRELID3B, PREPL, PRH1-PRR4, PRIM2, PRIMPOL, PRKAB1, PRKAB2, PRKACB, PRKAG1, PRKAR1A, PRKAR1B, PRKCE, PRKCH, PRKCI, PRKCSH, PRKD2, PRKDC, PRKN, PRKRA, PRKRIP1, PRLR, PRMT1, PRMT2, PRMT2IP,
PRMT3, PRMT6, PRMT7, PRMT9, PRORP, PROS1, PROSER1, PROSER3, PRP4K, PRPF18, PRPF19, PRPF3, PRPF31, PRPF38A, PRPF38B, PRPF4, PRPF40A, PRPF6, PRPF8, PRPSAP1, PRR11, PRR12, PRR13, PRR14, PRR14L,
PRR15, PRRG2, PRSS22, PRSS27, PRUNE1, PRXL2B, PSCA, PSEN1, PSENEN, PSMA3-AS1, PSMA5, PSMA6, PSMA7, PSMB1, PSMB10, PSMB3, PSMB4, PSMB5, PSMB7, PSMC1, PSMC2, PSMC3, PSMC3IP, PSMC4, PSMC5,
PSMC6, PSMD10, PSMD11, PSMD12, PSMD13, PSMD14, PSMD2, PSMD4, PSMD5, PSMD7, PSMD8, PSMD9, PSME2, PSME3, PSME3IP1, PSME4, PSMF1, PSMG1, PSMG3, PSPH, PSRC1, PTAR1, PTBP1, PTBP3, PTCD1,
PTCD2, PTCD3, PTDSS2, PTEN, PTER, PTGES2, PTGES3, PTGFRN, PTGR2, PTGR3, PTK2B, PTK6, PTMA, PTPN1, PTPN11, PTPN12, PTPN2, PTPN23, PTPN3, PTPN6, PTPRE, PTPRG, PTRH1, PTRH2, PTRHD1,
PTS, PTTG1IP, PUF60, PUM3, PURB, PUS1, PUS10, PUS3, PWP1, PWP2, PWWP2A, PXMP2, PXT1, PYCARD, PYCR1, PYCR2, PYGB, PYGO2, PYM1, PYROXD1, PYROXD2, QARS, QNG1, QPCTL, QSOX1,
QTRT2, R3HCC1L, R3HDM1, RAB11A, RAB11B, RAB12, RAB14, RAB17, RAB18, RAB1B, RAB24, RAB25, RAB2A, RAB2B, RAB32, RAB33B, RAB35, RAB3C, RAB3GAP2, RAB3IP, RAB40C, RAB43, RAB4A, RAB4B, RAB4B-EGLN2,
RAB5A, RAB5B, RAB5C, RAB5IF, RAB6A, RAB7A, RAB8A, RABEP2, RABEPK, RABGAP1, RABGEF1, RABGGTA, RABIF, RABL2B, RABL3, RAC1, RACGAP1, RACK1, RAD1, RAD17, RAD18, RAD21, RAD21-AS1, RAD23A, RAD50,
RAD51, RAD51AP1, RAD51C, RAD51D, RAD51L3-RFFL, RAD52, RAD54L, RAD9A, RAE1, RAET1K, RAI1, RAI14, RALA, RALB, RALBP1, RALGAPA1, RALGAPA2, RALGAPB, RALY, RAMAC, RANBP1, RANBP10, RANGAP1, RAP1B, RAP2A,
RAP2B, RAP2C, RAPGEF6, RAPH1, RARS1, RARS2, RASA1, RASA2, RASEF, RASL11A, RASSF3, RAVER1, RB1, RB1CC1, RBAK, RBAK-RBAKDN, RBBP4, RBBP5, RBBP8NL, RBBP9, RBCK1, RBIS, RBKS, RBL1, RBM12B,
RBM12B-AS1, RBM14, RBM14-RBM4, RBM15, RBM18, RBM19, RBM22, RBM25, RBM27, RBM28, RBM3, RBM34, RBM39, RBM4, RBM42, RBM45, RBM47, RBM48, RBM4B, RBM6, RBM8A, RBMS1, RBMX, RBMX2, RBMXL1,
RBSN, RBX1, RC3H2, RCAN1, RCC1, RCC1L, RCCD1, RCE1, RCHY1, RCOR1, RCOR3, RDH10, RDH13, RDH14, RECQL, RECQL5, RELA, RELT, REPIN1, REPS1, RER1, RETREG2, RETREG3, RETSAT, REV3L,
REX1BD, REXO4, RFC1, RFC2, RFC3, RFC4, RFC5, RFESD, RFK, RFNG, RFWD3, RFX1, RFX3, RFXANK, RGL1, RGL2, RGP1, RGS19, RGS5, RHBDD1, RHBDD2, RHBDF1, RHEB, RHOBTB2, RHOBTB3,
RHOD, RHOF, RHOG, RHOT2, RHOV, RHPN1, RHPN1-AS1, RIBC1, RIC8A, RIC8B, RICTOR, RIDA, RILPL2, RIMOC1, RIN1, RING1, RINT1, RIOK1, RIOK2, RIOK3, RIPK2, RIPK4, RITA1, RLF, RLIG1,
RLIM, RMC1, RMDN1, RMI1, RMI2, RMND1, RMND5B, RMP64, RNASE4, RNASEH1, RNASEH2B, RNASEH2C, RNASEL, RNF113A, RNF115, RNF121, RNF123, RNF126, RNF13, RNF135, RNF139, RNF144B, RNF151, RNF167, RNF168
